Organism: Homo sapiens
Source: CellMarker 2.0
Tissue: Olfactory neuroepithelium
Condition: normal

Marker genes (4):
- ASCL3 (achaete-scute family bHLH transcription factor 3): experiment (PMID 32066986)
- CFTR (CF transmembrane conductance regulator): experiment (PMID 32066986)
- FOXL1 (forkhead box L1): experiment (PMID 32066986)
- HEPACAM2 (HEPACAM family member 2): experiment (PMID 32066986)

Cell type: Microvillar cell, Olfactory neuroepithelium
Papers: Single cell analysis of olfactory neurogenesis and differentiation in adult humans. Nature neuroscience 2020 (PMID 32066986)
